Organism: Homo sapiens
Source: miEAA, NPInter mature

microRNAs (4):
hsa-miR-3167 hsa-miR-361-3p hsa-miR-425-5p hsa-miR-542-3p

microRNA set: PITRM1-AS1
